Human rhinovirus B27 2A
Homo sapiens, Enrichr library Virus-Host PPI P-HIPSTer 2020

Set type: human proteins that interact, or are predicted to interact, with a virus or viral protein
Resource: http://phipster.org/

Genes (15):
- YWHAB (tyrosine 3-monooxygenase/tryptophan 5-monooxygenase activation protein beta)
- YWHAH (tyrosine 3-monooxygenase/tryptophan 5-monooxygenase activation protein eta)
- YWHAZ (tyrosine 3-monooxygenase/tryptophan 5-monooxygenase activation protein zeta)
- NPM1 (nucleophosmin 1)
- GRB2 (growth factor receptor bound protein 2)
- SFN (stratifin)
- STAT1 (signal transducer and activator of transcription 1)
- YWHAE (tyrosine 3-monooxygenase/tryptophan 5-monooxygenase activation protein epsilon)
- SUMO2 (small ubiquitin like modifier 2)
- SRC (SRC proto-oncogene, non-receptor tyrosine kinase)
- YWHAG (tyrosine 3-monooxygenase/tryptophan 5-monooxygenase activation protein gamma)
- STAT3 (signal transducer and activator of transcription 3)
- FN1 (fibronectin 1)
- ARHGEF4 (Rho guanine nucleotide exchange factor 4)
- YWHAQ (tyrosine 3-monooxygenase/tryptophan 5-monooxygenase activation protein theta)
